Phenotype: resistance to aculeacin A
Species: Schizosaccharomyces pombe
Database: PomBase single-locus phenotype annotations
Description: An increased chemical resistance phenotype observed in the vegetative growth phase of the life cycle in which cells grow in the presence of a higher concentration of aculeacin A than normal.
Identifier: FYPO:0001964
Synonyms: resistance to aculeacin A during vegetative growth; resistant to aculeacin A
Parent terms: is a increased resistance to chemical during vegetative growth

Genes whose perturbation gives this phenotype (1):
- bgs4 (cell wall and secondary septum 1,6 branched 1,3-beta-glucan synthase catalytic subunit Bgs4): pbr1-8 (amino_acid_mutation, Not assayed or wild type, cell growth assay) PMID:21115488
